Organism: Homo sapiens
Source: Enrichr library Elsevier Pathway Collection
Set type: genes taking part in a curated pathway
Resource: http://www.transgene.ru/disease-pathways/

Genes (13):
ANO1, AQP3, AQP5, ATP1A1, ATP1B1, CA2, CHRM3, GNAQ, ITPR1, KCNN4, SLC12A2, SLC4A2, SLC9A1

Gene set: Acinar Cells in the Saliva Formation
